Organism: Homo sapiens
Source: DSigDB
Evidence: ChEMBL activity

Targets (6):
- HSD17B10 (hydroxysteroid 17-beta dehydrogenase 10): Potency 3981.1 nM; Potency 10000.0 nM; Potency 15848.9 nM
- KDM4A (lysine demethylase 4A): Potency 89125.1 nM
- ALOX15 (arachidonate 15-lipoxygenase): Potency 2511.9 nM; Potency 15848.9 nM
- BAZ2B (bromodomain adjacent to zinc finger domain 2B): Potency 56234.1 nM
- RECQL (RecQ like helicase): Potency 22387.2 nM
- CYP3A4 (cytochrome P450 family 3 subfamily A member 4): Potency 15848.9 nM

Compound: Tetrabromobisphenol A
